Organism: Homo sapiens
Source: Probes & Drugs

Targets (14):
- M1AAP: biochemical pActivity 4.42
- GAA (alpha glucosidase): biochemical pActivity 4.45
- TDP1 (tyrosyl-DNA phosphodiesterase 1): biochemical pActivity 4.45
- HSD17B10 (hydroxysteroid 17-beta dehydrogenase 10): biochemical pActivity 4.95
- HPGD (15-hydroxyprostaglandin dehydrogenase): biochemical pActivity 4.85
- KDM4E (lysine demethylase 4E): biochemical pActivity 5.05
- ALDH1A1 (aldehyde dehydrogenase 1 family member A1): biochemical pActivity 4.6
- POLB (DNA polymerase beta): biochemical pActivity 4.7
- TGR: biochemical pActivity 4.35
- IMPA1 (inositol monophosphatase 1): biochemical pActivity 4.5
- CASP7 (caspase 7): biochemical pActivity 4.9
- CASP1 (caspase 1): biochemical pActivity 4.8
- GLA (galactosidase alpha): biochemical pActivity 4.5
- ESR2 (estrogen receptor 2): biochemical pActivity 4.75

Compound: WAY-114961
